CBLL1
Homo sapiens, Enrichr library Enrichr Submissions TF-Gene Coocurrence

Set type: genes that most often occur with a transcription factor in gene lists submitted by users
Resource: http://amp.pharm.mssm.edu/Enrichr

Genes (299):
SON, NSD1, RNF4, MCL1, PPRC1, EP300, SIRT1, CITED2, KRR1, ARRDC3, BRWD1, HNRNPR, MED13, GDI2, SLC38A2, BCAP29, ATF4, HNRNPU, ARID5B, DDX21, DLD, DDIT4, MYC, FOXO1, HOOK1,
IQGAP1, RIF1, PHACTR2, PTP4A1, HSP90AB1, SOS1, H2AX, WSB1, TNPO1, CNOT4, CD2AP, PTPN1, MRPS12, PRG2, TRAF3, ITM2C, PRXL2A, SP3, NCOA3, PKM, EPRS1, EIF1, SLC38A1, SCAF4, TBL1XR1,
UBE2D3, NUFIP2, SLC2A1, DHX8, CDKN1A, HBP1, LUC7L3, SMAD7, DDOST, MEF2A, AURKB, NCOA1, CLTC, YTHDF2, TMPO, RBBP6, NAA15, BHLHE40, PABPC1, IRF2BP2, ETNK1, DPYSL2, CTDSP2, CCDC86, ENAH,
CELSR1, CPEB4, SERPINB8, DDX5, MELTF, SOX4, AMD1, USP36, MYO1B, PTEN, STAT1, ZNF148, MIER1, PXDN, LAMB1, MAPK1, NIPBL, FOXO3, CDK12, BLM, COG5, SLC39A10, VCL, SERBP1, CISD2,
OSER1, PRNP, B3GNT2, CHD6, IFRD1, DHX9, TXNIP, NFKB1, ATXN2L, PHF3, SF1, PUM1, TIPARP, SERINC3, SRSF11, DNAJB4, DEK, SRRM1, CDK13, KLF6, KLF9, DNMT1, ARID1A, HNRNPA2B1, FTH1,
JUNB, RAPGEF6, CHEK2, PFKFB3, DDR2, IL6ST, RAD23B, PPP1CB, ARIH1, COQ10B, HOOK2, U2SURP, PIGU, SLC1A5, PRRC2C, TNPO3, TOP1, DDX3X, GSK3B, SLAIN2, GPI, LNPEP, CREM, TTC33, LITAF,
DDX6, MYH10, XPO1, CDKN1B, PNN, PKN1, RNF38, NBN, SRSF7, RB1CC1, ERRFI1, EIF4G2, CEBPB, FRYL, CAMTA1, ASXL1, NAP1L1, MBNL1, AGO2, RPS6KB1, WNK1, KIF5B, ETS1, ZNF292, CRIM1,
GOT1, SYNCRIP, MRPS7, CREBBP, NFIB, VSIG2, SGK1, CAMSAP2, CUL3, E2F3, PTK2, CEBPZ, EIF3A, SMAD3, HHAT, YTHDC1, BTG1, TOB1, ID2, EGR1, CHD1, LRIG1, GLS, FIGNL1, TRRAP,
PAPOLA, PRKCSH, GADD45B, PPP1R15A, RBM25, STIP1, HSPA4, SRSF3, SPRED2, FANCA, KLF10, RSBN1, BTG2, JUN, PIK3R1, MATR3, JMJD1C, TNFAIP3, ZEB2, FOS, TMED10, AZIN1, AP3M1, NUCLEOLIN, EWSR1,
ZMIZ1, HSPH1, STAT3, IRS2, WAC, DUSP1, DNPEP, CALU, CYRIB, EFNA2, TNRC6B, TFRC, HIPK1, FOSL2, BCLAF1, NFIL3, HMGB2, COLEC11, DNAJB9, FCHO2, RAD50, UBLCP1, TRIB1, EPC2, TRIM33,
POLR1G, UBE2G1, TFAM, DYRK1A, CREB1, DHX15, TAX1BP1, HSPD1, POLR1B, DUSP6, BACH2, NAA50, HSPA8, MACROH2A1, S100A10, UBE2D1, SRCAP, CDK6, PAPOLG, S100A11, FUBP1, YWHAZ, FXR1, SF3B1, INO80,
PPIG, FZD9, ZFP36L2, ACTR2, ACTN1, SRSF1, DMTF1, CIRBP, HSP90AA1, PDPK1, EIF5, BPTF, IRF1, PLAGL2, ZFP36L1, FEM1C, GTPBP4, SP1, QSER1, BRD2, NR3C1, RSL1D1, NUP153, PITRM1
